Organism: Homo sapiens
Source: Enrichr library Rare Diseases AutoRIF Gene Lists
Set type: genes associated with a disease
Resource: https://amp.pharm.mssm.edu/geneshot/

Genes (92):
- AAGAB (alpha and gamma adaptin binding protein)
- ADM (adrenomedullin)
- ADSL (adenylosuccinate lyase)
- AFP (alpha fetoprotein)
- AMT (aminomethyltransferase)
- ARPC3 (actin related protein 2/3 complex subunit 3)
- ASCL4 (achaete-scute family bHLH transcription factor 4)
- ATP2C1 (ATPase secretory pathway Ca2+ transporting 1)
- BIRC5 (baculoviral IAP repeat containing 5)
- BRAF (B-Raf proto-oncogene, serine/threonine kinase)
- CD1A (CD1a molecule)
- CD207 (CD207 molecule)
- CD4 (CD4 molecule)
- CDKN1A (cyclin dependent kinase inhibitor 1A)
- CEACAM5 (CEA cell adhesion molecule 5)
- CGA (glycoprotein hormones, alpha polypeptide)
- CMKLR1 (chemerin chemokine-like receptor 1)
- CNP (2',3'-cyclic nucleotide 3' phosphodiesterase)
- COL14A1 (collagen type XIV alpha 1 chain)
- CORT (cortistatin)
- CPM (carboxypeptidase M)
- CRY1 (cryptochrome circadian regulator 1)
- DSP (desmoplakin)
- EFS (embryonal Fyn-associated substrate)
- EGFR (epidermal growth factor receptor)
- EMILIN2 (elastin microfibril interfacer 2)
- ENPP1 (ectonucleotide pyrophosphatase/phosphodiesterase 1)
- F2 (coagulation factor II, thrombin)
- FAP (fibroblast activation protein alpha)
- FDPS (farnesyl diphosphate synthase)
- FGFR1 (fibroblast growth factor receptor 1)
- FGFR2 (fibroblast growth factor receptor 2)
- FGFR3 (fibroblast growth factor receptor 3)
- FOS (Fos proto-oncogene, AP-1 transcription factor subunit)
- FOXP3 (forkhead box P3)
- GADD45A (growth arrest and DNA damage inducible alpha)
- GAN (gigaxonin)
- GJB2 (gap junction protein beta 2)
- GNG12 (G protein subunit gamma 12)
- HP (haptoglobin)
- IL12RB2 (interleukin 12 receptor subunit beta 2)
- ITCH (itchy E3 ubiquitin protein ligase)
- ITGB3BP (integrin subunit beta 3 binding protein)
- KIT (KIT proto-oncogene, receptor tyrosine kinase)
- KLK5 (kallikrein related peptidase 5)
- KLK7 (kallikrein related peptidase 7)
- KRT17 (keratin 17)
- KRT5 (keratin 5)
- KRT6A (keratin 6A)
- LAT (linker for activation of T cells)
- LPIN2 (lipin 2)
- LPL (lipoprotein lipase)
- MAK (male germ cell associated kinase)
- MAL (mal, T cell differentiation protein (MAL blood group))
- MARS1 (methionyl-tRNA synthetase 1)
- MCM5 (minichromosome maintenance complex component 5)
- MDM2 (MDM2 proto-oncogene)
- MKI67 (marker of proliferation Ki-67)
- MVD (mevalonate diphosphate decarboxylase)
- MVK (mevalonate kinase)
- MYC (MYC proto-oncogene, bHLH transcription factor)
- MYOM1 (myomesin 1)
- NBN (nibrin)
- NEGR1 (neuronal growth regulator 1)
- NMS (neuromedin S)
- NOTCH1 (notch receptor 1)
- PALM (paralemmin)
- PCNA (proliferating cell nuclear antigen)
- PMVK (phosphomevalonate kinase)
- POLE (DNA polymerase epsilon, catalytic subunit)
- PRDM4 (PR/SET domain 4)
- PTEN (phosphatase and tensin homolog)
- PTGS2 (prostaglandin-endoperoxide synthase 2)
- PWP1 (PWP1 homolog, endonuclein)
- RAN (RAN, member RAS oncogene family)
- RECQL4 (RecQ like helicase 4)
- REN (renin)
- RPE65 (retinoid isomerohydrolase RPE65)
- S100A7 (S100 calcium binding protein A7)
- SART3 (spliceosome associated factor 3, U4/U6 recycling protein)
- SLC17A9 (solute carrier family 17 member 9)
- SMCHD1 (structural maintenance of chromosomes flexible hinge domain containing 1)
- SRI (sorcin)
- SSH1 (slingshot protein phosphatase 1)
- TERT (telomerase reverse transcriptase)
- TNFSF11 (TNF superfamily member 11)
- TNN (tenascin N)
- TP53 (tumor protein p53)
- TP63 (tumor protein p63)
- TRPV3 (transient receptor potential cation channel subfamily V member 3)
- TXNRD1 (thioredoxin reductase 1)
- WRN (WRN RecQ like helicase)

Set: Linear porokeratosis
